Set: nuclear vitamin D receptor binding
Species: Homo sapiens
Database: Harmonizome dataset GO Molecular Function Annotations 2025
Link: http://amigo.geneontology.org/amigo/term/GO:0042809
Set type: molecular function
Association: gene-molecular function associations from curated gene annotations
Measurement: association by literature curation

Genes (14):
- MBD4 (methyl-CpG binding domain 4, DNA glycosylase)
- MED12 (mediator complex subunit 12)
- MED13 (mediator complex subunit 13)
- MED14 (mediator complex subunit 14)
- MED16 (mediator complex subunit 16)
- MED17 (mediator complex subunit 17)
- MED24 (mediator complex subunit 24)
- MED30 (mediator complex subunit 30)
- MED4 (mediator complex subunit 4)
- RXRA (retinoid X receptor alpha)
- SNW1 (SNW domain containing 1)
- TAF11 (TATA-box binding protein associated factor 11)
- TAF7 (TATA-box binding protein associated factor 7)
- THRAP3 (thyroid hormone receptor associated protein 3)
